Organism: Canis lupus familiaris
Source: Gene Ontology annotations
Aspect: cellular component
Evidence codes: IEA electronic annotation

Genes annotated directly (2):
- BUB1B: part of, IEA
- CDC20 (cell division cycle 20): part of, IEA

GO term: mitotic checkpoint complex
A multiprotein complex that functions as a mitotic checkpoint inhibitor of the anaphase-promoting complex/cyclosome (APC/C). In budding yeast this complex consists of Mad2p, Mad3p, Bub3p and Cdc20p, and in mammalian cells it consists of MAD2, BUBR1, BUB3, and CDC20.
Identifier: GO:0033597
Synonyms: MCC
Parent terms: is a nuclear protein-containing complex
